# response to cadmium ion

Organism: Homo sapiens
Source: miEAA, miRPathDB GO Biological process mature

microRNAs (13):
hsa-miR-125a-5p hsa-miR-133b hsa-miR-143-3p hsa-miR-155-5p hsa-miR-196b-5p hsa-miR-27a-5p hsa-miR-30a-5p hsa-miR-34a-5p hsa-miR-422a hsa-miR-429 hsa-miR-451a hsa-miR-668-3p hsa-miR-9-3p
